Organism: Homo sapiens
Source: Enrichr library TISSUES Curated 2025
Set type: genes or proteins expressed in a tissue or cell type
Resource: https://tissues.jensenlab.org/Search

Genes (103):
ADAM17, ARIH1, ATP10D, BANP, C1QA, C1QC, CCL17, CCL23, CCL24, CCR1, CCR3, CCRL2, CD27, CD300E, CD300LD, CD82, CEACAM1, CFLAR, CLEC10A, CLEC17A, CLIP1, CTSG, CXCL1, CXCL11, CXCL3,
CXCL5, CXCL9, CXCR4, CYSLTR1, DCSTAMP, DUSP7, EGFL7, FASN, FASTK, FBP1, FCAR, FPR2, GPR171, HCAR3, HHEX, HMGN2, HSP90AA1, ICOSLG, IFNAR2, IL13, IL1B, IRAK3, IRF8, KIR3DL1, KIR3DL2,
KTN1, LCK, LILRA6, LILRB2, LILRB4, LITAF, LOC102723996, LTC4S, LY6E, LY86, MARK3, MKKS, MT1H, NFATC1, NFKBIA, NFKBIL1, NFKBIZ, NR1D2, NRTN, OAS3, OASL, PARG, PDE4A, PIK3C2B, POU2AF1,
PPBP, PRCC, PROC, PTK2B, RC3H2, RUNX1, RUVBL1, SCO2, SERPINB2, SIGLEC1, SIPA1, SIRPA, SLC7A5, STAMBP, STAMBPL1, TFE3, TLR2, TLR4, TNFRSF10D, TNFSF13B, TNIP3, TOR2A, TREM1, TSPAN7, TXN2,
UBE2D2, VSTM1, ZNF785

Gene list: MONONUCLEAR CELL
